Organism: Xenopus laevis
Source: Alliance of Genome Resources disease annotations
Evidence codes: IEA electronic annotation

Associated genes (1):
- ophn1.L (oligophrenin 1 L homeolog): implicated via orthology, IEA based on OPHN1 (Hsa)

Disease: Billuart-type X-linked syndromic intellectual developmental disorder
A syndromic X-linked intellectual disability characterized by moderately to severely impaired intellectual development, cerebellar hypoplasia, and seizures that has material basis in mutation in the oligophrenin-1 gene on chromosome Xq12.
Identifier: DOID:0080311
Synonyms: MRX60; MRXSBL; OPHN1-RELATED DISORDER; X-LINKED INTELLECTUAL DISABILITY-CEREBELLAR HYPOPLASIA SYNDROME; X-linked mental retardation 60; X-linked mental retardation with cerebellar hypoplasia and distinctive facial appearance
Parent terms: is a syndromic X-linked intellectual disability
